ligase activity, forming phosphoric ester bonds
Bos taurus, Gene Ontology annotations

Catalysis of the joining of two molecules, or two groups within a single molecule, via a phosphoric ester bond, with the concomitant hydrolysis of the diphosphate bond in ATP or a similar triphosphate.

Identifier: GO:0016886
Parent terms: is a ligase activity
Child terms with annotated genes: DNA ligase activity (3); RNA-3'-phosphate cyclase activity (1); RNA ligase activity (3); peptide lactyltransferase (ATP-dependent) activity (2)
Aspect: molecular function
Evidence codes: IEA electronic annotation

Genes annotated directly (1):
- RTCB (RNA 2',3'-cyclic phosphate and 5'-OH ligase): enables, IEA

Further genes annotated to more specific terms (8):
- AARS1 (alanyl-tRNA synthetase 1)
- AARS2 (alanyl-tRNA synthetase 2, mitochondrial)
- LIG1 (DNA ligase 1)
- LIG3 (DNA ligase 3)
- LIG4 (DNA ligase 4)
- RLIG1 (RNA 5'-phosphate and 3'-OH ligase 1)
- RTCA (RNA 3'-terminal phosphate cyclase)
- TSLIG1 (tRNA splicing ligase complex subunit 1)
